Compounds and their targets, DGIdb
Organism: Homo sapiens
Each line gives the genes, then the name.

CXCR4 (inhibitor; GuideToPharmacology) -> T140
CXCR4 (inhibitor; GuideToPharmacology) -> ISOTHIOUREA-1A
CXCR4 (inhibitor; GuideToPharmacology) -> T134
CXCR4 (inhibitor; GuideToPharmacology) -> T22
CXCR4 (inhibitor; GuideToPharmacology) -> ISOTHIOUREA-1T
CXCR4 (inhibitor; GuideToPharmacology) -> CXCR4 ANTAGONIST 22
CXCR4 (inhibitor; GuideToPharmacology) -> SDF1 P2G
CXCR4 (inhibitor; GuideToPharmacology) -> CX549
CXCR4 (inhibitor; GuideToPharmacology); CYP2D6 (inhibitor; GuideToPharmacology) -> TIQ-15
CXCR5 (TTD) -> SAR113244
CXCR5 (agonist; GuideToPharmacology) -> CXCL13
CXCR6 (agonist; GuideToPharmacology) -> CXCL16
CXCR6 (agonist; GuideToPharmacology) -> [125I]CXCL16 (HUMAN)
CYP11B1 (inhibitor; ChEMBL) -> OSILODROSTAT PHOSPHATE
CYP11B2 (inhibitor; GuideToPharmacology) -> BAXDROSTAT
CYP11B2 (inhibitor; GuideToPharmacology, TTD); CYP11B1 (inhibitor; GuideToPharmacology) -> OSILODROSTAT
CYP17A1 (TTD) -> CYP17/CYP11B2 INHIBITOR LAE001
CYP17A1 (inhibitor; CancerCommons, ChEMBL, TTD, TdgClinicalTrial) -> ORTERONEL
CYP17A1 (inhibitor; ChEMBL, TTD); AR (inhibitor; ChEMBL) -> SEVITERONEL
CYP17A1 (inhibitor; GuideToPharmacology) -> YXG-158
CYP19A1 (DTC) -> NSC-613604
CYP19A1 (DTC) -> 4-ANDROSTENE-3,17-DIONE-DELTA-4-DIONE
CYP19A1 (NCI); CYP3A5 (NCI); CYP1B1 (NCI) -> ISOPROPYL ALCOHOL
CYP19A1 (NCI); PLAU (NCI) -> ANTIINFLAMMATORY DRUGS
CYP19A1 (NCI); PRL (NCI) -> GONADOTROPIN-RELEASING HORMONE ANALOG
CYP19A1 (NCI, TTD); CYP26A1 (inhibitor; GuideToPharmacology, TTD, TdgClinicalTrial); ITGAM (NCI) -> LIAROZOLE
CYP19A1 (PharmGKB) -> Enzyme inhibitors
CYP19A1 (PharmGKB) -> triglycerides
CYP19A1 (PharmGKB); CRTC2 (PharmGKB) -> hdl cholesterol
CYP19A1 (TTD) -> Atamestane-plus- Toremifene
CYP19A1 (TTD) -> BGS-649
CYP19A1 (TTD) -> Dextromethorphan+quinidine
CYP19A1 (TdgClinicalTrial) -> MPI-676
CYP19A1 (TdgClinicalTrial) -> ATAMESTANE
CYP19A1 (TdgClinicalTrial) -> MPI-674
CYP19A1 (inhibitor; ChEMBL) -> FADROZOLE HYDROCHLORIDE
CYP19A1 (inhibitor; ChEMBL, GuideToPharmacology, TEND, TTD, TdgClinicalTrial); AR (DTC); PRL (NCI) -> TESTOLACTONE
CYP1A1 (inhibitor; GuideToPharmacology) -> 65PF
CYP1A2 (DTC) -> NSC-371682
CYP1A2 (DTC) -> PHENACETIN
